Organism: Caenorhabditis elegans
Source: WormEnrichr library Phenotypes WormBase 2018
Set type: genes associated with a phenotype

Genes (37):
atg-10, atg-13, atg-18, atg-2, atg-3, atg-4.1, atg-4.2, atg-5, atg-7, atg-9, bec-1, ced-5, ced-6, chc-1, egl-38, epg-3, epg-4, epg-5, epg-6, epg-8, epn-1, gsk-3, ina-1, lgg-1, mtm-3,
pat-3, pax-2, piki-1, rab-14, rab-5, rab-7, src-1, T19E7.24, unc-108, unc-51, vps-34, W03C9.5

Set: accumulated somatic cell corpses WBPhenotype:0001181
